# Butabarbital

Organism: Homo sapiens
Source: Harmonizome dataset DrugBank Drug Targets
Set type: drug
Association: protein-drug associations by manual literature curation
Measurement: association by literature curation

A barbiturate that has formula C10H16N2O3. (Chemical Entities of Biological Interest Ontology, CHEBI_3228)

Genes (20):
- CHRNA4 (cholinergic receptor nicotinic alpha 4 subunit)
- CHRNA7 (cholinergic receptor nicotinic alpha 7 subunit)
- GABRA1 (gamma-aminobutyric acid type A receptor subunit alpha1)
- GABRA2 (gamma-aminobutyric acid type A receptor subunit alpha2)
- GABRA3 (gamma-aminobutyric acid type A receptor subunit alpha3)
- GABRA4 (gamma-aminobutyric acid type A receptor subunit alpha4)
- GABRA5 (gamma-aminobutyric acid type A receptor subunit alpha5)
- GABRA6 (gamma-aminobutyric acid type A receptor subunit alpha6)
- GABRB1 (gamma-aminobutyric acid type A receptor subunit beta1)
- GABRB2 (gamma-aminobutyric acid type A receptor subunit beta2)
- GABRB3 (gamma-aminobutyric acid type A receptor subunit beta3)
- GABRD (gamma-aminobutyric acid type A receptor subunit delta)
- GABRE (gamma-aminobutyric acid type A receptor subunit epsilon)
- GABRG1 (gamma-aminobutyric acid type A receptor subunit gamma1)
- GABRG2 (gamma-aminobutyric acid type A receptor subunit gamma2)
- GABRG3 (gamma-aminobutyric acid type A receptor subunit gamma3)
- GABRP (gamma-aminobutyric acid type A receptor subunit pi)
- GABRQ (gamma-aminobutyric acid type A receptor subunit theta)
- GRIA2 (glutamate ionotropic receptor AMPA type subunit 2)
- GRIK2 (glutamate ionotropic receptor kainate type subunit 2)

Link: http://www.drugbank.ca/drugs/DB00237
